# Adult Acute Myeloblastic Leukemia

Organism: Homo sapiens
Source: Harmonizome dataset DisGeNET Gene-Disease Associations
Set type: disease
Association: gene-disease associations curated from genetic association studies
Measurement: genetic association by data aggregation from genome-wide association and other genetic association studies

Genes (149):
ABCB1, ABCC1, ABCC3, ABCG2, ANXA2, ANXA5, ANXA6, ANXA7, APOBEC3A, APOBEC3A_B, ASXL1, AURKA, BAALC, BABAM2, BCL2, BCORL1, BCR, BRD4, CALM1, CALM2, CALM3, CBFB, CCR7, CD33, CD34,
CD9, CDH16, CDKN2A, CDKN2B, CEBPA, CEBPZ, CFLAR, CNDP2, CPOX, CSF1R, CSF2, CSF3, CXCR4, CXXC5, CYP1A1, DEK, DERL1, DNMT3A, EBP, EGFR, EPHX1, ERG, ESR1, ETV6, FANCA,
FANCB, FIP1L1, FLT1, FLT3, GAS6, GATA2, GSN, GSTK1, GSTM1, GSTP1, GSTT1, HIF1A, HOXA9, HOXC11, HOXC13, HPGDS, IDH1, IDH2, IFNG, IGFBP2, IL3, IL7R, IRX2, ITGAM, KAT6A,
KIT, KITLG, KMT2A, LGALS3, LRP1, MARCKSL1, MDM2, MDM4, MECOM, MLLT10, MLLT11, MME, MNX1, MPO, MRPL28, MRTFA, MSH3, MTHFR, MTOR, MVP, MYCN, MYH11, NAF1, NCAM1, NEO1,
NF1, NPM1, NRAS, NSD1, NT5C2, NT5C3A, NUP214, NUP98, NXT1, PAFAH1B1, PDGFRA, PHF6, PICALM, PIM2, PML, PRAME, PRDM16, PTPN11, PTPRA, RARA, RARRES2, RBM15, RPSA, RUNX1, RUNX1T1,
SALL4, SEPTIN6, SF3B1, SLCO6A1, SMARCB1, SNAP91, SUB1, TBC1D9, TBX22, TERT, TET2, TGFB1, THPO, TP53, TRPV2, TUG1, TWIST2, UGT1A1, UROD, VEGFA, VEGFC, WLS, WT1, YWHAE

Link: https://www.disgenet.org/browser/0/1/0/C0220615
